Organism: Xenopus laevis
Source: Gene Ontology annotations
Aspect: biological process
Evidence codes: ISS sequence or structural similarity

Genes annotated directly (1):
- dna2.S (DNA replication helicase/nuclease 2 S homeolog): acts upstream of or within, ISS

GO term: DNA replication, Okazaki fragment processing
The DNA metabolic process, occurring during lagging strand synthesis, by which RNA primers are removed from Okazaki fragments, the resulting gaps filled by DNA polymerization, and the ends ligated to form a continuous strand.
Identifier: GO:0033567
Parent terms: is a DNA metabolic process; part of lagging strand elongation
